# Breast_Charafe-Jauffret06_1233genes

Organism: Homo sapiens
Source: GeneSigDB
Tissue: Breast
Study organism: Human
Platform: affy_U133Plus2
Source paper: PMID 16288205, GeneTable21

Suppl. Table 2: List of probe sets significantly differentially expressed between luminal cell lines and basal cell lines. Probe sets are ordered according to decreasing DS (discriminating score). asterisk Elevated mRNA expression in luminal or basal cell lines; **  Chromosomal location

Genes (864):
5S_RRNA, ABCA3, ABCD3, ABCG1, ABHD11, ABHD12, AC005544.1, AC006978.6, AC007639.1, AC010336.1, AC093734.13, AC104698.1, AC139495.1, ACTN1, ACVR1B, ADA, ADCY6, ADD3, ADGRB2, ADGRE5, ADM, ADNP, ADORA2B, ADRB2, AF042090.2,
AFF3, AGAP1, AGPS, AGR2, AKR1B1, AKR1B10, AKR1C2, AKR1C3, AKT3, AL359259.1, AL589765.1, AL591684.1, AL603926.1, ALDH3A2, AMD1, ANKH, ANKRD13D, ANKRD30A, ANTXR1, ANXA1, ANXA2, ANXA2P2, ANXA3, ANXA4, ANXA6,
ANXA8, ANXA9, APOL6, AR, ARAP3, ARF3, ARFGEF3, ARFIP2, ARHGAP23, ARHGAP5, ARHGEF26, ARID2, ARPC2, ASB8, ASH1L, ASTN2, ASXL1, ATP10D, ATP1A1, ATP1B3, ATP2C2, ATP6AP1, ATP6V0E2, ATP8B1, ATXN7L3B,
AVL9, AXL, B2M, B3GNT5, BAZ2A, BCAS1, BCL2, BCOR, BICC1, BICD2, BIN1, BIRC3, BLNK, BMAL2, BMP1, BNC1, BPTF, BTG3, BTN3A2, BTN3A3, C14orf119, C14orf132, C17orf58, C1R, C1S,
C3, C9orf152, CA12, CACFD1, CACNA1D, CACNA2D2, CACNB3, CACYBP, CADM1, CALD1, CAMSAP3, CAMTA1, CANT1, CAPN9, CARD6, CASP1, CASP4, CAV1, CAV2, CAVIN1, CAVIN3, CBR1, CCDC117, CCDC28A, CCDC80,
CCDC82, CCDC88A, CCNA1, CCND1, CCNYL1, CCT6A2P, CD109, CD14, CD44, CD58, CD59, CDC42EP3, CDC42SE1, CDC50A, CDCP1, CDH13, CDH3, CDK6, CEBPD, CEP350, CERS2, CERS6, CFB, CFD, CFI,
CFL2, CFLAR, CHMP1B, CHN2, CHST3, CHTOP, CIBAR1P1, CIRBP, CISH, CLIC4, CLIP4, CLMP, CLSTN2, CMPK1, CNNM3, CNOT2, COL4A1, COL4A2, COL8A1, COPS8, CORO1C, COTL1, CRACD, CREB3L1, CREB3L4,
CRIPT, CRK, CRLF3, CRNKL1, CRYAB, CRYBG1, CSNK1D, CSNK2A2, CSRNP2, CTNND2, CTSC, CTXN1, CXCL1, CXCL2, CXCL3, CXXC5, CYB561, CYB5R3, CYBC1, CYBRD1, CYLD, DAAM1, DACH1, DCBLD1, DCBLD2,
DCTD, DDAH2, DDX42, DEGS2, DENND1A, DENND4B, DEPP1, DEPTOR, DGKA, DHRS13, DIP2C, DIPK1A, DLG3, DMD, DNAJA4, DNAJB4, DNAJC1, DNALI1, DOCK5, DOP1B, DPYD, DSC3, DSE, DSG2, DSG3,
DST, DUOX1, DUSP8, EGFR, EHBP1, EIF3B, ELAPOR1, ELK3, ELL2, ELOVL2, EMP1, EMP2, EMP3, ENPP1, ENTR1, EPHA2, EPS8L1, ERAP2, ERBB3, EREG, ERGIC1, ESR1, ESRP2, ESYT2, ETF1,
ETNK2, ETS1, ETS2, EVA1A, EVA1C, EVL, EXT1, F2RL1, F3, F7, FAM110B, FAM171A1, FAM234B, FAP, FAS, FBLIM1, FBRSL1, FDFT1, FERMT1, FGF2, FGFBP1, FGFR4, FHL1, FKBP1A, FKBP4,
FMNL2, FNDC3B, FOSL1, FOXA1, FOXQ1, FRMD4A, FRMD6, FRS2, FSCN1, FST, FSTL1, FTX, FUS, FXYD5, FZD4, FZD6, GAB2, GABRE, GALNT2, GALNT6, GAMT, GAPVD1, GARNL3, GARS1, GART,
GAS1, GATA3, GBP1, GBP3, GFOD1, GGA1, GGA3, GGCT, GJB3, GJC1, GLIPR1, GLUD1, GM2A, GNA15, GNAI1, GNAL, GNG12, GOLT1A, GP1BB, GPD1L, GPM6B, GPR160, GPRC5C, GPSM2, GPX1P1,
GPX8, GRAMD4, GSE1, GSPT1, GSTP1, GTF2B, GTF3C1, HECTD4, HEXD, HID1, HIF1A, HIP1R, HK2, HLA-E, HMG20B, HMGA2, HMGCS2, HNRNPA2B1, HNRNPD, HOTAIRM1, HOXA1, HOXA3, HOXA5, HP1BP3, HPN,
HPX, HRCT1, HRH1, HSD17B11, HTRA1, HYPK, ICA1, ICAM1, IFI16, IFI27, IFI44, IFIT3, IFNGR1, IGF2BP2, IGF2BP3, IGFBP4, IGFBP6, IGFBP7, IL15, IL18, IL1A, IL1RAP, IL20RB, IL7R, INHBA,
INHBB, INPP1, INPP5J, INTS15, IQCE, IQSEC1, IRGQ, IRS2, IRX1, ISG20, ITGA1, ITGA3, ITGA6, ITGB1, ITM2C, ITPRID2, IVD, JAG1, JUP, KAT6A, KAT6B, KATNIP, KCTD15, KDELR2, KDM4B,
KDM7A, KIAA0040, KIAA0232, KIF12, KIF1B, KIFC2, KIRREL1, KLF2, KLF5, KLHDC9, KLHL22, KLHL29, KLK10, KLK5, KLRG2, KMT2D, KPNA1, KRT14, KRT15, KRT16, KRT19, KRT5, KRT6A, KRT6B, LAMA3,
LAMB3, LAMC1, LAMC2, LARGE1, LARP4B, LARP6, LFNG, LIN7A, LINC00312, LIPG, LLGL2, LMCD1, LNX1, LONRF2, LOX, LOXL2, LRP3, LRRK1, LRRN1, LUC7L3, LURAP1L, LUZP1, LY6K, LYN, LZTR1,
MACO1, MAGED2, MAML2, MAP4K4, MAP7D3, MAPK9, MAPT, MARS1, MB21D2, MBNL1, MBNL2, MBP, MCCC2, MDFIC, MDH1, MDM4, MED13, MED13L, MEGF9, MET, MFGE8, MGAT4A, MGRN1, MICALL1, MIF4GD,
MIR22HG, MLPH, MMADHC, MME, MMP14, MPZL1, MSN, MT1F, MT1G, MT1H, MT1M, MT1X, MT2A, MTCL2, MTERF2, MTMR2, MXRA8, MYB, MYCN, MYEF2, MYL12A, MYO1B, MYO1E, MYO5B, MYO6,
NAB1, NABP1, NACA, NAMPTP1, NAV2, NDEL1, NDFIP2, NDUFS8, NFAT5, NFE2L2, NHERF1, NKAIN1, NLK, NME3, NMI, NNMT, NPDC1, NR3C1, NRP1, NSFL1C, NT5E, NUCB2, NUDT15, NUDT4, NUP50,
NXN, OGFRL1, ONECUT2, ORMDL1, OSBPL3, OSBPL9, OSMR, OXR1, P3H2, P4HTM, PAGR1, PALM2AKAP2, PARP4P2, PATZ1, PBX1, PCK2, PCP4, PDGFC, PDP1, PDZK1IP1, PERP, PGGT1B, PGM2, PGR, PHLDA1,
PHLDB2, PI3, PI4KA, PI4KAP2, PIK3CD, PKN2, PKP2, PKP4, PLA2G4A, PLAT, PLAU, PLCXD1, PLEKHH1, PLS3, PLSCR1, PLXNA3, PM20D2, PNLIPRP3, POGZ, POLE, POMT1, PPFIA1, PPP1R14C, PPP1R16A, PPP2CA,
PPP2R2C, PPP4R1, PREX1, PRKD3, PRLR, PRNP, PRR14, PRRC2C, PRRT3, PRSS12, PSAT1, PSMB8, PSMB9, PTGS2, PTK7, PTPN2, PTPRF, PTPRM, PXDC1, PYCR1, RAB11FIP3, RAB17, RAB3D, RAB40C, RABEP2,
RAC2, RAD9A, RALB, RALBP1, RALGAPA1, RALGPS1, RBAK, RBFOX2, RBM7, RBMS1, RBMS3, RDH13, REEP5, RETSAT, REXO2, RFLNB, RGCC, RGL1, RGL2, RGS2, RGS20, RHBDF1, RHOB, RHOH, RHPN1,
RIOK3, RIPK4, RIPOR3, RND1, RND3, RNF103, RNF145, RORA, RP1-44A20.4, RP11-166D19.1, RP11-173E2.1, RP11-175O19.4, RP11-20F24.4, RP11-244H3.2, RP11-354P17.9, RP11-379F12.3, RP11-428C6.1, RP11-48B14.2, RP11-48O20.4, RP11-496I9.1, RP11-615J4.4, RP11-793H13.8, RP3-497J21.1, RP4-604K5.1, RP4-781L3.1,
RRAS2, RSAD1, RSPH1, RUBCN, RUNX3, RUSC1, S100A10, S100A2, SAA1, SACK1A, SACK1D, SAMD9, SBK1, SCHIP1, SCPEP1, SCUBE2, SCYL3, SEC16A, SECISBP2, SEL1L3, SEPTIN10P1, SERINC4, SERPINB2, SERPINB5, SERPINE2,
SFI1, SFMBT2, SFN, SFRP1, SGK1, SH3D19, SH3GLB1, SH3GLB2, SH3KBP1, SHANK2, SHTN1, SIDT1, SIDT2, SIRPA, SKAP2, SLC16A1, SLC16A6, SLC1A3, SLC1A4, SLC24A3, SLC25A29, SLC25A37, SLC25A44, SLC26A11, SLC27A3,
SLC2A10, SLC35A1, SLC37A1, SLC38A1, SLC38A10, SLC44A4, SLC49A4, SLC4A8, SLC6A15, SLC7A8, SLC9A6, SLPI, SMAD3, SMARCC1, SMARCC2, SMCHD1, SMIM14, SNAI2, SNED1, SNORA11, SNX27, SNX7, SOAT1, SOX12, SOX13,
SOX7, SP100, SPATA20, SPATA2L, SPATS2L, SPDEF, SPMIP5, SPRY2, SPTBN1, SPTLC2, SPX, SRI, SRPX, SRPX2, SRRM2, ST3GAL6, STAMBPL1, STARD10, STAT3, STAT4, STING1, STK17A, STRADA, STRBP, SVIL,
SYCP2, SYNE4, SYNGR2, TADA2B, TAP2, TAPT1, TBC1D1, TBC1D16, TBC1D30, TBL1X, TBPL1, TBX3, TC2N, TCAF1, TCEAL9, TENT5C, TESK1, TESMIN, TFF1, TFF3, TGFA, TGFB3, TGFBI, TGFBR2, TGIF2,
THSD4, THUMPD1, TJP3, TKT, TLE3, TLE4, TLR2, TM2D1, TMBIM6, TMED5, TMEM154, TMEM229B, TMEM245, TMEM268, TMEM80, TNFAIP3, TNFAIP8, TNFRSF10D, TNIP1, TNRC18, TOB1, TOMM70, TOX2, TP63, TRAPPC9,
TRIL, TRIM22, TRIM29, TRIM3, TRIP10, TRMT6, TRPS1, TSPAN13, TSPAN15, TTC3, TTC39A, TTC6, TTC9, TUBA4A, TUBB6, TWIST2, TWSG1, U6, UAP1L1, UBASH3B, UBE2E3, UBN1, UBR5, ULK1, UPP1,
USP3, USP42, USP7, VAMP3, VIPR1, VPS37C, VPS72, VSNL1, WDR1, WFS1, WLS, WWTR1, XBP1, YAP1, YBX1, YBX3, YES1, ZBTB16, ZBTB38, ZBTB42, ZC3H12C, ZDHHC2, ZDHHC8BP, ZFAND3, ZFTRAF1,
ZFYVE16, ZMIZ1, ZMYND11, ZNF12, ZNF24, ZNF296, ZNF398, ZNF444, ZNF467, ZNF518A, ZNF703, ZNF704, ZNF74, ZSWIM8
